# protein-DNA complex disassembly

Organism: Sus scrofa
Source: Gene Ontology annotations
Aspect: biological process
Evidence codes: IEA electronic annotation

The disaggregation of a protein-DNA complex into its constituent components.

Genes annotated directly (2):
- MYC (MYC proto-oncogene, bHLH transcription factor): involved in, IEA
- RPL23 (ribosomal protein L23): involved in, IEA

Further genes annotated to more specific terms (10):
SSRP1, MPO, H2AC25, SUPT16H, ATAD2, GRWD1, FIGNL1, FIRRM, ATAD2B, TNP1

Identifier: GO:0032986
Synonyms: DNA-protein complex disassembly
Parent terms: is a protein-containing complex disassembly; is a protein-DNA complex organization
Child terms with annotated genes: nucleosome disassembly (8); DNA recombinase disassembly (2)
